episodic mitochondrial myopathy with optic atrophy and reversible leukoencephalopathy
Saccharomyces cerevisiae S288C, Alliance of Genome Resources disease annotations

A multiple mitochondrial dysfunctions syndrome characterized by childhood onset of progressive muscle weakness and exercise intolerance, with episodic exacerbation, that has material basis in homozygous mutation in the FDX2 gene on chromosome 19p13. Additional more variable features include optic atrophy, reversible leukoencephalopathy, and later onset of a sensorimotor polyneuropathy.

Identifier: DOID:0070734
Synonyms: Episodic mitochondrial myopathy with or without optic atrophy and reversible leukoencephalopathy; MEOAL; MMDS8; Multiple mitochondrial dysfunctions syndrome 8
Parent terms: is a autosomal recessive disease; is a multiple mitochondrial dysfunctions syndrome; is a optic atrophy; is a mitochondrial myopathy; is a Leukoencephalopathies
Evidence codes: IEA electronic annotation

Associated genes (1):
- YAH1 (adrenodoxin): implicated via orthology, IEA based on FDX2 (Hsa)
